aldehydes
Homo sapiens, Harmonizome dataset GeneRIF Biological Term Annotations

Set type: biological term
Association: gene-biological term associations from literature-supported statements describing functions of genes
Measurement: association by literature curation

Genes (10):
AKR1B1 ALDH1A3 ALDH3A2 ALDH3B1 ALDH7A1 CYP2A6 OBP2A SIRT1 TP53 TXN
